# FASTK (Fas activated serine/threonine kinase)

Organism: Homo sapiens
Source: KEA3, PhosD.All library
Content: substrates predicted by PhosD

Predicted substrates (78):
ABL1, ACTN1, BLK, BLNK, BMI1, BTK, CAPN1, CBL, CBLB, CRK, CRKL, CRY1, CSK, DCUN1D1, EWSR1, FGR, FUS, FYN, GRAP2, GRB2, HCK, HNRNPF, HNRNPH1, HNRNPH2, HNRNPK,
INPP5D, INPPL1, ITK, ITSN1, ITSN2, KHDRBS1, LCK, LCP2, LYN, NCK1, NCK2, PIK3R1, PIK3R2, PLCG1, PPARGC1A, PTPN11, PTPN6, RBM10, RBM17, RBM4, RBM7, RBPMS, SF1, SF3B4, SH2B2,
SH3BP2, SHC1, SLA, SLA2, SPTA1, SPTAN1, SRC, STAP2, STAT5A, STAT5B, SYK, TAF15, TIA1, TNS4, TRAF2, TRAF4, TRAF6, TRIM21, TRIM23, TRIM8, TYK2, U2AF2, UBASH3A, UBASH3B, VAV1,
VAV2, YES1, ZAP70
